Disease: pontocerebellar hypoplasia type 8
Species: Saccharomyces cerevisiae S288C
Database: Alliance of Genome Resources disease annotations
Description: A pontocerebellar hypoplasia that is characterized by delayed psychomotor development, chorea, hypotonia, spasticity and visual defects, has material basis in autosomal recessive inheritance of mutation in the CHMP1A gene.
Identifier: DOID:0060277
Synonyms: CHMP1A-RELATED CONDITION; PCH8
Parent terms: is a pontocerebellar hypoplasia
Evidence codes: IEA electronic annotation

Associated genes (1):
- DID2 (Did2p): implicated via orthology, IEA based on CHMP1A (Hsa)
